# Organic mood syndrome

Organism: Homo sapiens
Source: Enrichr library Rare Diseases AutoRIF ARCHS4 Predictions
Set type: genes associated with a disease
Resource: https://amp.pharm.mssm.edu/geneshot/

Genes (200):
SLCO1B1, RP4-608O15.3, ACSM2B, CYP4F2, APOC4-APOC2, APOC2, SEC16B, ORM1, C1S, EPHX1, PRODH2, SAA4, CPB2, F2, SULT2A1, CFHR2, CFHR1, ABCB11, ARG1, A1BG, CFHR5, CFH, C8A, PAH, RP11-400G3.5,
UGT1A4, FGB, CYP2A6, MST1, F13B, FMO3, SERPINF2, APOC3, C3, F11, C4B, FMO5, MAOB, DPYS, ACOT12, ADI1, HGFAC, SDS, CFHR4, ASGR2, DMGDH, ABCC6, UGT2B4, CYP2C9, UGT2B10,
ORM2, ASL, ALB, ALDH2, SLC28A1, SERPINA1, APOC1, OTC, C8B, SLC38A3, RP5-966M1.6, SHMT1, PCK1, RGN, C9, SLC22A7, GLYAT, HRG, AKR1C4, PCK2, SLC2A2, TAT, HPN, OSGIN1, PROC,
UGT1A1, PON1, APOA5, LPA, AFM, FGL1, H6PD, TMT1A, NR1H4, GYS2, BHMT2, CYP4A11, ABCG8, LRG1, CYP2C8, CYP3A4, CYP8B1, ACSM5, GCKR, BAAT, ADH1A, HAO2, SERPING1, ADH1C, C1R,
F7, BHMT, PLG, VTN, ABCB4, FTCD, GLYATL1, SLC22A1, UGT1A9, PLGLB2, HP, NAT2, AGXT, ITIH1, KNG1, C6, C5, MASP2, AMBP, GLYCTK, GPT, ITIH4, HGD, C1RL, NR1I2,
UGT2B7, APCS, TMBIM1, CYP2D6, ALDH4A1, PGLYRP2, CFHR3, UGT2B15, SELENOP, PLA2G12B, HSD17B6, G6PC1, MTND4P20, CYP4A22, HAO1, ADH1B, OAF, ACAA1, APOF, CFB, A1CF, C2, F9, FGA, ACSM2A,
EHHADH, MBL2, F12, HPR, GJB1, ANGPTL3, MTARC2, GBP7, AOX1, RBP5, C4A, MGAT4B, VNN1, NUCB1, CYP2E1, APOH, POR, ENTPD5, FGG, AADAC, HABP2, HPX, ACOX2, ADH6, AGXT2,
SLC27A2, ITIH3, PC, C3P1, UROC1, C4BPA, SERPINC1, AMDHD1, ADH4, RBP4, UGT1A3, ANG, SLC10A1, MAT1A, INHBC, GNMT, HPD, TDO2, TMPRSS6, CES1, KHK, CYP2B6, SERPINA4, CYP2C18, SLC25A47
